Organism: Homo sapiens
Source: ChEA3 tissue library, heart
Content: genes co-expressed with the factor in samples of this tissue

Co-expressed genes (300):
BACH2, NUP214, MYOCD, TET3, ZNF571, RUNX1T1, CTTNBP2, CASP2, CIT, PCDH7, XKR5, BNIP3P27, SENP1, TIAM2, PSPC1, ATP6V0A2, MAK, RBL1, SPIN4, PRICKLE1, ZKSCAN2, PBX1, TANC2, ZBTB39, KLF3P1,
DTL, CFAP221, NEMP1, KIF23, RNF38, DYRK2, SP1, RPS3AP34, BTBD18, MSH5, PRIM1, TJP1, MLLT10, MCM8, RRM2, KDM6A, ZNF134, ZNF93, SAP130, ZNF714, ZNF85, H2AC16, TET1, CBX5, AC021876.4,
RAD54L2, MPHOSPH9, RPL7P26, RACGAP1, NCBP3, RP11-501C14.7, RAD51AP1, KIF18A, TPM3P9, ZNF43, GLI3, EZH2, NUP155, SMC1A, OFD1P17, CTCF, QSER1, RP11-317B17.4, CDCA3, TUBA1B, RFC3, GINS1, PABPC1P1, FIRRM, PAPOLB,
DDIAS, RP11-107F6.4, DCAKD, JTBP1, BEND3, POLD3, RP11-175P13.3, SKA1, RFC5, ANKRD61, CCND2, AFF2, POLE, H2AZ1, ASXL3, LSM12P1, SETP10, RNFT2, ARID2, ZNF660, SOX5, ENO1P2, KIF4A, E2F2, EP400,
SIN3A, RP11-93M12.1, LYPD6, NUCLEOLINP1, CTC-421K24.1, NRP2, RSL24D1P8, ZNF625, RPL7P25, RPS12P27, POLR3B, MED13L, VN1R81P, DNAJC19P8, MASP2, RP11-95J11.1, ZSCAN25, LRIG3, KB-1907C4.2, CPAP, WDR76, ARID1A, FBXW8, CSNK2A2, CTA-331F8.1,
RPS3AP43, CGNL1, HEATR6, NCOA6, ZNF608, ZNF254, ZNF462, GPR50, PSMD10P1, DCLRE1B, RP4-800M22.2, FOLR1, RP11-216N14.7, CTD-2010I16.1, ZNF532, COLGALT2, DGCR8, DRC2, FGD6, DHFRP1, KNOP1P2, ARHGAP42, RP11-62J1.3, CTNND1, CNOT1,
RP11-677M14.6, ZNF708, KMT2D, GRK3, GPR19, RP11-8L18.2, BRAP, CSRP2, SIMC1, RP1L1, BTF3L4, SEC61A2, REST, KANSL2, RARB, ATXN2, SIAH1, STIL, STOX1, SCAF4, NOS1AP, CDC6, FRMD4B, NHSL2, SETD2,
DDX18, NVL, MCM10, NCAPH, HNRNPA1P14, RBM12, EXOSC10, GATAD2B, PHC1P1, BRIP1, RPRD2, PHACTR4, GTSE1, EXO1, ZNF280B, ZC4H2, MBOAT1, ZNF552, IPO9, CSE1L, PIK3C2B, CBLN2, CDK6, RP11-792A8.3, HASPIN,
SYT9, FBXW12, ENPP7P8, EPC1, RP11-539G18.1, BTBD3, NUP153, KIF24, USP30, H2AZP4, PRC1, HNRNPRP1, NPAS4, SLC6A2, FAM193A, SYT10, LIN54, POLR2KP1, RTTN, RP11-201O14.1, RPL7P11, GAS2L3, SRSF3, SRSF2, LHX4,
NCAPD3, FAM234B, ZNF124, FRAS1, FANCA, GGA2, ARHGAP19, MDM4, ESPL1, DBF4B, B3GALT5, SLC17A8, TTI1, EMC3-AS1, NKX3-1, CREBBP, WEE1, CBL, MID1, ADAM22, SGPL1, SLFN13, SPDYE21, NAV1, ZBED3,
BRPF3, ZNF35, MRPL53P1, BAZ1B, COL2A1, CHAF1B, PRKAB1, ZNF852, ZSWIM6, RP11-119F7.3, RP11-349G13.1, RP11-820K3.4, TOPBP1, CSRNP2, RP11-201O14.2, RP11-330L19.2, ARHGAP19-SLIT1, KIF20A, USP51, PHB1P19, MEF2C, NCAPG, FBXO5, GPR179, BUB1B,
HJURP, RNF34, KSR2, RBBP8, ZFHX2, ABI2, USP42, AC008264.4, AC016549.1, ZSCAN16, TLK2, CEP152, ZNF92, SMAD9, NCCRP1, CLN6, SMC3, RP1-145M24.1, SPDL1, BNIP3P39, LEF1, TNRC6C, CCNJ, ZNF519, PROM1

Transcription factor: E2F8 (E2F transcription factor 8)
